# Lymphoma_Staege08_35genes

Organism: Homo sapiens
Source: GeneSigDB
Tissue: Lymphoma
Study organism: Human
Platform: affy_U133A
Source paper: PMID 18400362, Figure2b1

Figure 2b. Examples of Hodgkin's lymphoma (HL)-enriched gene sets.  Presented are genes located at chromosomal band Xq24. The position of IL13RA1 is indicated by arrows. NBA 5 normal body atlas. Gene-expression profiles of HL-cell lines were analyzed by using Affymetrix HGU133A microarrays. Data were analyzed together with data from a panel of normal tissues by gene set enrichment analysis (GSEA) as described in Materials and Methods.

Genes (20):
C1GALT1C1, CUL4B, GLUD2, IL13RA1, LAMP2, LONRF3, MCTS1, NDUFA1, NKRF, PGRMC1, RNF113A, SEPTIN6, SLC25A5, SNORA69, STEEP1, TMEM255A, UBE2A, UPF3B, WDR44, ZBTB33
